# negative regulation of hepatocyte growth factor production (GO:0032686)

Organism: Homo sapiens
Source: miEAA, GO Annotations mature

microRNAs (2):
hsa-miR-199a-3p, hsa-miR-199b-3p
